Organism: Homo sapiens
Source: Enrichr library Rummagene signatures
Set type: gene sets mined from supplementary tables of open-access papers
Resource: https://rummagene.com/

Labelled up (18):
POLG2 KLF2 COPS9 ELAVL1 ZNG1E RHOB SGK1 HOXD9 SIK1 ZNG1B ZNG1C RIN1 LFNG TOR3A ZNG1A ZNG1F RPS17 MRPL55

Set: PMC4102598-ppat.1004274.s014.xlsx-Up- Or Down-regulated Gene IDs-Unnamed 4
Study: PMC4102598
